# positive regulation of amyloid precursor protein biosynthetic process

Organism: Canis lupus familiaris
Source: Gene Ontology annotations
Aspect: biological process
Evidence codes: IEA electronic annotation

Any process that activates or increases the frequency, rate or extent of the chemical reactions and pathways resulting in the formation of amyloid precursor protein (APP), the precursor of amyloid-beta.

Genes annotated directly (1):
- RECK (reversion inducing cysteine rich protein with kazal motifs): involved in, IEA

Identifier: GO:0042986
Synonyms: positive regulation of amyloid precursor protein anabolism; positive regulation of amyloid precursor protein biosynthesis; positive regulation of amyloid precursor protein formation; positive regulation of amyloid precursor protein synthesis; positive regulation of APP biosynthesis; positive regulation of APP biosynthetic process
Parent terms: is a positive regulation of glycoprotein biosynthetic process; is a regulation of amyloid precursor protein biosynthetic process
Regulates: positively regulates amyloid precursor protein biosynthetic process
